# chromosomal 5-methylcytosine DNA demethylation pathway

Organism: Danio rerio
Source: Gene Ontology annotations
Aspect: biological process
Evidence codes: IEA electronic annotation

A process that chemically modifies 5-methylcytosine (5meC) to make it a substrate for the base excision repair pathway, which then restores the unmodified cytosine.

Genes annotated directly (3):
- tet3 (tet methylcytosine dioxygenase 3): involved in, IEA
- tet1 (tet methylcytosine dioxygenase 1): involved in, IEA
- tet2 (tet methylcytosine dioxygenase 2): involved in, IEA

Identifier: GO:0141166
Parent terms: is a DNA metabolic process
